Organism: Homo sapiens
Source: DSigDB
Evidence: text mining of abstracts

Genes named with it (44):
- ABCA1 (ATP binding cassette subfamily A member 1): PMID 22361350, 22960596, 23354132, 23559002, 21806545, 21356574
- ACKR5 (atypical chemokine receptor 5): PMID 23794630, 22267540, 22267540, 21345291, 21345291, 22356114
- APP (amyloid beta precursor protein): PMID 24329875, 20477946, 20477946, 23554170, 23269484, 23269484
- ATP8A2 (ATPase phospholipid transporting 8A2): PMID 23192048, 21695491, 19653015, 24623472, 21420384, 21127387
- AURKB (aurora kinase B): PMID 20008452, 23636690, 23363723, 23354132, 21671887, 22520230
- BCL2 (BCL2 apoptosis regulator): PMID 22134829, 20519142, 23023419, 23449454, 24209962, 20699249
- BTF3P11 (basic transcription factor 3 pseudogene 11): PMID 23154180, 23154180, 23154180, 22999910, 22901757, 24528599
- CASP3 (caspase 3): PMID 19915386, 19932975, 21667041, 20427495, 21651924, 23879968
- CBL (Cbl proto-oncogene): PMID 20015036, 24163149, 21208793, 21605082, 19520495
- CBX8 (chromobox 8): PMID 20446922, 19903468, 20519142, 20721249, 22531631, 23335094
- CYGB (cytoglobin): PMID 23075035, 23727191, 23000016, 20727970, 24466094
- DECR1 (2,4-dienoyl-CoA reductase 1): PMID 20418539, 22281742, 22675445, 24623472, 24239940
- EGFR (epidermal growth factor receptor): PMID 20594936, 22211244, 22211244, 20359552, 20838437, 23029387
- EPHB2 (EPH receptor B2): PMID 22258408, 24367099, 24212635, 19800872, 21292498, 24071646
- FES (FES proto-oncogene, tyrosine kinase): PMID 24278153, 21184137, 25071411, 20544107, 24356578, 21186792
- GYPE (glycophorin E (MNS blood group)): PMID 24793581, 22205426, 21467659, 21187676, 19903814, 23000016
- HMGCR (3-hydroxy-3-methylglutaryl-CoA reductase): PMID 24961116, 20637524, 21478440, 20843083, 23404890, 21789486
- HPD (4-hydroxyphenylpyruvate dioxygenase): PMID 21342470, 24932457, 23725917, 24555083, 24282652
- HRAS (HRas proto-oncogene, GTPase): PMID 20594936, 20594936, 21327931, 22258408, 23363723, 24022031
- IL1B (interleukin 1 beta): PMID 23110805, 20206266, 21667041, 20304105, 20179743, 19623662
- IL2 (interleukin 2): PMID 21931292, 23847096, 23812589, 23812589, 23290865
- IL6 (interleukin 6): PMID 21427353, 23555637, 22999910, 22999910, 21084441, 22915623
- INHA (inhibin subunit alpha): PMID 23819803, 22526204, 23611428, 22281742, 23209548
- INS (insulin): PMID 21566093, 23493799, 20685866, 21458297, 22918601, 21406184
- KLHL27 (kelch like family member 27): PMID 22350871, 24606167, 23611428, 21646473, 23032740, 22729821
- MAPK3 (mitogen-activated protein kinase 3): PMID 22361350, 21479102, 23363723, 23664044, 21258249, 21803026
- MDK (midkine): PMID 23168296, 20404339, 21215324, 24935455, 23146290, 21593486
- MMP9 (matrix metallopeptidase 9): PMID 20446922, 19797126, 19946014, 21999923, 22309082, 22309082
- MVD (mevalonate diphosphate decarboxylase): PMID 20404339, 23378249, 24755225, 21833516, 20056424
- NLN (neurolysin): PMID 22733207, 23819803, 20552672, 23611428, 23954075, 21801353
- OPTN (optineurin): PMID 24875281, 20971812, 21427353, 19595352, 20417880, 22471285
- PMVK (phosphomevalonate kinase): PMID 20404339, 21215324, 23146631, 23378249, 20112895, 23497448
- POLD4 (DNA polymerase delta 4, accessory subunit): PMID 21964955, 23449454, 22901757, 23180723, 20699249
- POMC (proopiomelanocortin): PMID 20730526, 20722615, 24146616, 22330799, 21918126, 23860319
- POTEF (POTE ankyrin domain family member F): PMID 20446922, 20427495, 23517776, 20487243, 19937728
- PRDX2 (peroxiredoxin 2): PMID 23892139, 23127852, 24345627, 19879695, 21816418, 20955543
- PTK2B (protein tyrosine kinase 2 beta): PMID 22918601, 22719052, 20361961, 23667543, 23667543
- RAC1 (Rac family small GTPase 1): PMID 23110805, 21334995, 21841162, 23559002, 22872079, 21806545
- RAP1A (RAP1A, member of RAS oncogene family): PMID 20519142, 22144680, 19819230, 21233409, 21233409
- RHO (rhodopsin): PMID 20155363, 22677420, 21801353, 22918643, 23392871
- ROCK1 (Rho associated coiled-coil containing protein kinase 1): PMID 21307094, 22886209, 20632074, 20408897, 21345291, 22083280
- TNF (tumor necrosis factor): PMID 19932975, 24434328, 20473500, 22343369, 20863785, 20863785
- TP53 (tumor protein p53): PMID 22265415, 20298756, 22710979, 21258249, 21304979, 23354132
- VEGFA (vascular endothelial growth factor A): PMID 21472253, 24211780, 21292498, 24295174, 23392871

Compound: mevalonic acid
